Organism: Homo sapiens
Source: GTRD 20.06 (part 4 of 6)
Method: at least one ChIP-seq meta-cluster of the factor in the promoter, -1000 to +100 bp from the transcription start site

Bound genes, continued:
FANCI, FANCL, FANK1, FAR1, FAR2P2, FARP1, FARS2, FARSA, FARSA-AS1, FAS, FASN, FASTK, FASTKD3, FASTKD4, FASTKD5, FAT3, FAT4, FAUP3, FAUP4, FAXC, FBF1, FBH1, FBL, FBLIM1, FBLL1,
FBLN1, FBLN2, FBLN5, FBLN7, FBN1, FBN1-DT, FBN2, FBN3, FBRS, FBRSL1, FBXL14, FBXL15, FBXL16, FBXL17, FBXL18, FBXL19, FBXL20, FBXL5, FBXL6, FBXL7, FBXL8, FBXO11, FBXO15, FBXO17, FBXO2,
FBXO21, FBXO22, FBXO24, FBXO27, FBXO28, FBXO30, FBXO31, FBXO32, FBXO33, FBXO34, FBXO34-AS1, FBXO39, FBXO4, FBXO41, FBXO44, FBXO46, FBXO48, FBXO5, FBXO6, FBXO7, FBXO9, FBXW11, FBXW2, FBXW4, FBXW7,
FBXW9, FCGRT, FCHO1, FCHSD2, FCSK, FDFT1, FDPSP3, FDX1, FDX2, FDXR, FEM1AP2, FEM1AP3, FEM1B, FEN1, FENDRR, FER, FER1L4, FERMT2, FERMT3, FERP1, FES, FEV, FEZF1, FEZF1-AS1, FEZF2,
FFAR1, FFAR4, FGD1, FGD3, FGD4, FGD5P1, FGD6, FGF10, FGF11, FGF12, FGF12-AS2, FGF13, FGF13-AS1, FGF14-AS2, FGF14-IT1, FGF16, FGF18, FGF19, FGF22, FGF3, FGF4, FGF8, FGFR1, FGFR2, FGFR3,
FGFR4, FGFRL1, FGGY, FGR, FHAD1, FHDC1, FHIP2B, FHL1, FHL2, FHOD1, FHOD3, FIBCD1, FICD, FIG4, FIGN, FIGNL1, FIGNL2-DT, FIP1L1, FIRRM, FITM2, FIZ1, FJX1, FKBP10, FKBP11, FKBP2,
FKBP4, FKBP4P6, FKBP6, FKBP7, FKBP8, FLCN, FLG-AS1, FLI1, FLII, FLJ33534, FLJ38576, FLNA, FLNB, FLNC-AS1, FLOT1, FLOT2, FLRT2, FLRT2-AS1, FLT1, FLT3LG, FLT4, FLVCR1, FLVCR1-DT, FLVCR2, FLYWCH1,
FLYWCH1-AS1, FLYWCH1P1, FLYWCH2, FMN1, FMN2, FMNL1, FMNL1-AS1, FMNL2, FMNL3, FMR1, FMR1-AS1, FMR1NB, FN3K, FN3KRP, FNBP1, FNDC1-AS1, FNDC1-IT1, FNDC10, FNDC11, FNDC3A, FNDC3B, FNDC4, FNIP1, FO704657.1, FOLH1,
FOS, FOSB, FOSL1, FOXA3, FOXB2, FOXC1, FOXD2-AS1, FOXD3, FOXD3-AS1, FOXF1, FOXF2, FOXG1, FOXI1, FOXI2, FOXJ1, FOXJ2, FOXK2, FOXL2, FOXL2NB, FOXM1, FOXN1, FOXN3, FOXN3P1, FOXN4, FOXO3,
FOXO3B, FOXP1, FOXP3, FOXP4, FOXP4-AS1, FOXQ1, FOXR1, FOXRED2, FP565171.1, FPGS, FRAS1, FRAT1, FREM2, FREY1, FRG1-DT, FRG1BP, FRG1CP, FRG1FP, FRG1HP, FRG1JP, FRMD1, FRMD3, FRMD3-AS1, FRMD4A, FRMD4B,
FRMD5, FRMD6, FRMD6-AS1, FRMD8, FRS2, FRS3, FRY, FRZB, FSAF1, FSCN1, FSCN2, FSD1, FSIP2, FST, FSTL1, FSTL3, FTCD, FTCDNL1, FTH1P10, FTH1P22, FTH1P29, FTH1P6, FTHL17, FTHL18P, FTMT,
FTSJ1, FTSJ3, FUBP3, FUCA2, FUNDC2, FUOM, FURIN, FUS, FUT4, FUT8, FUT9, FUZ, FXN, FXR2, FXYD1, FXYD2, FXYD3, FXYD4, FXYD5, FXYD7, FYCO1, FYN, FYRD1, FZD1, FZD10,
FZD4-DT, FZD6, FZD8, FZR1, G0S2, G2E3, G3BP1, G3BP2, G6PC3, G6PD, GAA, GAB4, GABARAP, GABARAPL1, GABARAPL2, GABARAPL3, GABBR1, GABBR2, GABPA, GABPB2, GABRA4, GABRA5, GABRB1, GABRB2, GABRB3,
GABRD, GABRE, GABRQ, GAD1, GAD2, GADD45A, GADD45B, GADL1, GAK, GAL, GAL3ST1, GAL3ST2, GAL3ST3, GALC, GALE, GALK1, GALNS, GALNT10, GALNT11, GALNT13, GALNT14, GALNT16, GALNT17, GALNT18, GALNT3,
GALNT4, GALNT6, GALNT9, GALR1, GALR2, GALT, GAMT, GANAB, GAPDH, GAPDHS, GAPVD1, GAREM1, GAREM2, GARIN5A, GARIN5B, GARRE1, GARS1, GART, GAS2, GAS2L1, GAS2L1P2, GAS2L2, GAS2L3, GAS5, GAS6,
GAS7, GASK1B, GASK1B-AS1, GATA2, GATA3, GATA3-AS1, GATA4, GATA5, GATA6, GATA6-AS1, GATAD2A, GATC, GATD1, GATD1-DT, GATM, GBGT1, GBP5, GBX1, GBX2, GCA, GCAT, GCATP1, GCAWKR, GCC2, GCDH,
GCFC2, GCGR, GCHFR, GCK, GCLC, GCM2, GCN1, GCNA, GCNT1, GCSHP2, GCSHP5, GDA, GDAP1, GDAP1L1, GDAP2, GDE1, GDF1, GDF15, GDF6, GDF7, GDF9, GDI1, GDNF, GDPD1, GDPD2,
GDPD3, GDPD4, GDPD5, GDPGP1, GEMIN4, GEMIN8, GEN1, GET1, GET4, GFAP, GFER, GFI1, GFM2, GFOD1, GFOD3P, GFPT2, GFRA1, GFRA2, GFRA3, GFUS, GFY, GGA1, GGA3, GGACT, GGCTP1,
GGNBP2, GGPS1, GGT1, GGT5, GGT6, GGTA1, GHDC, GHR, GHRHR, GHSR, GID4, GID8, GIGYF1, GIMAP7, GINS1, GINS2, GINS3, GIP, GIPC1, GIPR, GIT1, GIT2, GJA3, GJB1, GJB2,
GJB3, GJB6, GJC1, GJC2, GJC3, GJD2-DT, GJD3, GJD4-AS1, GK, GK2, GK3, GK5, GLA, GLB1L, GLB1L3, GLCCI1, GLCE, GLDN, GLE1, GLI2, GLI3, GLI4, GLIS1, GLIS2-AS1, GLIS3,
GLMN, GLMP, GLOD4, GLP1R, GLP2R, GLRX3, GLRX5, GLS, GLS2, GLT8D1, GLT8D2, GLTC1, GLUD1, GLUL, GLYATL1, GLYCTK, GLYR1, GMCL2, GMDS, GMDS-DT, GMEB2, GMFB, GMFG, GMIP, GML,
GMNN, GMPPA, GMPPB, GMPSP1, GNA11, GNA12, GNA13, GNA14, GNAI1, GNAI2, GNAL, GNAO1, GNAO1-DT, GNAQ, GNAS, GNAS-AS1, GNAT1, GNAZ, GNB1, GNB1L, GNB2, GNB3, GNE, GNG12, GNG13,
GNG4, GNG5, GNG5B, GNGT2, GNL1, GNL2, GNLY, GNMT, GNPAT, GNPDA2, GNPNAT1, GNPTAB, GNPTG, GOLGA1, GOLGA2, GOLGA2P9, GOLGA4, GOLGA7, GOLGA7B, GOLGA8B, GOLIM4, GOLM2, GOLPH3, GOLT1A, GON7,
GOPC, GORASP1, GOSR2, GOT1, GOT1-DT, GOT2, GOT2P6, GP1BB, GPAA1, GPALPP1, GPAT3, GPATCH11, GPATCH2L, GPBP1, GPC1, GPC1-AS1, GPC2, GPC4, GPCPD1, GPD2, GPER1, GPHN, GPI, GPIHBP1, GPM6B,
GPN3, GPR101, GPR107, GPR108, GPR132, GPR137, GPR137B, GPR137C, GPR143, GPR146, GPR156, GPR157, GPR158, GPR160, GPR161, GPR162, GPR17, GPR176, GPR176-DT, GPR179, GPR199P, GPR25, GPR37L1, GPR39, GPR50-AS1,
GPR6, GPR63, GPR68, GPR75-ASB3, GPR78, GPR83, GPR89P, GPRASP1, GPRASP2, GPRASP3, GPRC5A, GPRC5B, GPRC5C, GPRC5D-AS1, GPRIN2, GPS1, GPS2, GPSM1, GPSM2, GPSM3, GPT, GPT2, GPX1, GPX3, GPX4,
GPX7, GRAMD1A, GRAMD1B, GRAMD2B, GRAMD4, GRAP2, GRASLND, GRB10, GRB2, GRB7, GREB1, GREB1L, GREB1L-DT, GREM1-AS1, GREM2, GRHL2, GRHL2-DT, GRHL3, GRHPR, GRIA2, GRIA4, GRID1, GRID2IP, GRIFIN, GRIK1,
GRIK4, GRIK5, GRIN1, GRIN2A, GRIN2B, GRIN2C, GRIN2D, GRIN3B, GRINA, GRIP2, GRK1, GRK2, GRK3-AS1, GRK4, GRK6, GRM1, GRM3, GRM4, GRM5P1, GRM6, GRM8, GRN, GRP, GRPEL1, GRSF1,
GRTP1, GRTP1-AS1, GRWD1, GS1-24F4.2, GSAP, GSC2, GSDMD, GSDME, GSE1, GSE1-AS1, GSEC, GSG1L2, GSK3B, GSK3B-DT, GSKIP, GSN, GSPT1, GSTA4, GSTK1, GSTM2, GSTM4, GSTM5, GSTO1, GSTO2, GSTO3P,
GSTP1, GSTT4, GSTZ1, GSX2, GTF2A1, GTF2A1-AS1, GTF2A1L, GTF2A2, GTF2B, GTF2E2, GTF2F1, GTF2F2, GTF2H1, GTF2H3, GTF2H5, GTF2I, GTF2IRD1, GTF2IRD1P1, GTF3A, GTF3C1, GTF3C2, GTF3C2-AS2, GTF3C4, GTF3C5, GTF3C6,
GTPBP1, GTPBP3, GTPBP4, GTPBP6, GTSE1, GTSE1-DT, GTSF1, GUCA2A, GUCD1, GUCY1A1, GUCY1A2, GUCY1B1, GUCY2D, GUK1, GULP1, GUSB, GUSBP11, GUSBP5, GXYLT1P5, GXYLT1P6, GYG2, H1-0, H1-1, H1-10, H1-4,
H1-5, H1-8, H1-9P, H2AC12, H2AC13, H2AC15, H2AC17, H2AC20, H2AC25, H2AC2P, H2AC6, H2AC7, H2AJ, H2AZ2-DT, H2BC10, H2BC11, H2BC12, H2BC13, H2BC14, H2BC15, H2BC17, H2BC21, H2BC26, H2BC2P, H2BC4,
H2BC6, H2BC7, H2BW2, H3-3A, H3-3B, H3-4, H3-5, H3C10, H3C11, H3C12, H3C4, H3C6, H3C7, H3C8, H3P20, H3P36, H3P41, H3P43, H3Y1, H4C13, H4C6, H6PD, HAAO, HACD3, HACE1,
HACL1, HACL2, HADHB, HAGH, HAGHL, HAGLR, HAL, HAMP, HAND1, HAND2-AS1, HAP1, HAPLN2, HAPLN4, HAPSTR2, HAR1B, HARS1, HARS2, HAS1, HAS3, HAT1, HAUS2, HAUS4, HAUS5, HAUS5-DT, HAUS7,
HAUS8, HAVCR1, HBP1, HBS1L, HCCS, HCCS-DT, HCFC1, HCFC1-AS1, HCFC1R1, HCFC2, HCG18, HCG25, HCG4P8, HCG9, HCN1, HCN3, HCN4, HCRTR1, HDAC1, HDAC10, HDAC11, HDAC2, HDAC3, HDAC4, HDAC4-AS1,
HDAC5, HDAC6, HDAC7, HDDC2, HDDC3, HDGF, HDGFL1, HDGFL2, HDGFL3, HDHD2, HDHD3, HDHD5, HDHD5-AS1, HDIP1, HDLBP, HEATR4, HEBP1, HEBP2, HECA, HECTD1, HECTD2, HECTD4, HECW1, HECW2, HEIH,
HELLS, HELT, HELZ, HELZ2, HEMK1, HEMK2, HENMT1, HERC1, HERC3, HERC4, HERC6, HERPUD1, HERPUD2, HERPUD2-AS1, HES2, HES4, HES5, HES6, HEXA, HEXA-AS1, HEXB, HEXD, HEXIM2, HEYL, HFE,
HGFAC, HGH1, HGS, HHAT, HHATL, HHATL-AS1, HHEX, HHIP, HIBADH, HIBCH, HIC1, HIF1A, HIF1A-AS3, HIF1AN, HIF3A, HIGD1A, HIGD1B, HILPDA, HINT1, HINT2, HIP1, HIP1R, HIPK2, HIPK3, HIRA,
HIRIP3, HIST1H3B, HIST1H3C, HIST2H2AA3, HIVEP2, HJURP, HK1, HK2, HK2-DT, HK3, HLA-B, HLA-C, HLA-DMA, HLA-DOA, HLA-DPA1, HLA-DPB1, HLA-F, HLA-H, HLCS, HLCS-AS1, HLF, HLTF, HLX, HLX-AS1, HM13,
HMBOX1, HMCN2, HMG20A, HMG20B, HMGA1, HMGA2, HMGB1, HMGB2, HMGB3, HMGB3P22, HMGB3P6, HMGCL, HMGCLL1, HMGCR, HMGCS1, HMGCS2, HMGN1, HMGN1P32, HMGN2, HMGN2P22, HMGN3, HMGN4, HMGXB3, HMMR, HMOX1,
HMOX2, HMSD, HMX2, HNF1A, HNF4A, HNF4G, HNRNPA0, HNRNPA2B1, HNRNPA3P3, HNRNPAB, HNRNPD, HNRNPDL, HNRNPF, HNRNPH1, HNRNPH3, HNRNPK, HNRNPL, HNRNPLL, HNRNPM, HNRNPU, HNRNPUL1, HOGA1, HOMER1, HOMER2, HOMER3,
HOMEZ, HOOK1, HOOK2, HOOK3, HOPX, HORMAD1, HORMAD2, HORMAD2-AS1, HOTAIR, HOTAIRM1, HOXA-AS3, HOXA1, HOXA10, HOXA11-AS, HOXA3, HOXA5, HOXA6, HOXA7, HOXA9, HOXB-AS1, HOXB-AS3, HOXB2, HOXB3, HOXB5, HOXB6,
HOXB7, HOXB8, HOXC-AS1, HOXC-AS2, HOXC10, HOXC6, HOXC9, HOXD1, HOXD10, HOXD13, HOXD3, HOXD8, HOXD9, HP1BP3, HPCA, HPCAL1, HPCAL4, HPDL, HPF1, HPN, HPN-AS1, HPS1, HPS3, HPS4, HPS5,
HPSE, HR, HRAS, HRC, HRH3, HRK, HS3ST1, HS3ST2, HS3ST5, HS6ST1, HS6ST2, HS6ST3, HSBP1, HSBP1L1, HSCB, HSD11B1-AS1, HSD11B1L, HSD11B2, HSD17B1-AS1, HSD17B10, HSD17B12, HSD17B14, HSD17B4, HSD17B6, HSD17B8,
HSD52, HSDL1, HSF1, HSF4, HSP90AA1, HSP90AB1, HSPA12A, HSPA12A-AS1, HSPA12B, HSPA14, HSPA1L, HSPA2, HSPA2-AS1, HSPA4, HSPA4L, HSPA5-DT, HSPA5P1, HSPA6, HSPA7, HSPA8, HSPA9, HSPB1, HSPB6, HSPB7, HSPB8,
HSPD1, HSPE1, HSPE1-MOB4, HSPE1P22, HSPG2, HTATIP2, HTATSF1, HTD2, HTR1B, HTR5A, HTR5BP, HTR7P1, HTRA1, HTRA2, HTT, HUNK, HUS1, HVCN1, HYAL2, HYCC1, HYDIN, HYI, HYKK, HYLS1, HYMAI,
HYOU1, IAH1, IARS1, IBA57, ICA1L, ICAM1, ICAM3, ICAM4-AS1, ICAM5, ICE1, ICE2, ICMT, ID1, ID2-AS1, ID3, IDE, IDH1, IDH1-AS1, IDH3G, IDI1, IDNK, IDS, IDUA, IER2, IER5L,
IFFO1, IFFO2, IFI27, IFI27L1, IFI30, IFITM5, IFNAR1, IFNAR2, IFNGR1, IFRD1, IFRD2, IFT140, IFT172, IFT20, IFT25, IFT27, IFT38, IFT46, IFT52, IFT74, IFT80, IGBP1, IGBP1C, IGDCC3, IGDCC4,
IGF1R, IGF2, IGF2-AS, IGF2BP1, IGF2BP2, IGF2BP3, IGFALS, IGFBP1, IGFBP3, IGFBP4, IGFBP5, IGFBP6, IGFBP7-AS1, IGFL4, IGHD1-1, IGHD1-14, IGHD1-20, IGHD1-7, IGHD3-9, IGHD4-23, IGHD6-13, IGHD6-19, IGHD7-27, IGHG3, IGHJ1,
IGHJ1P, IGHJ2, IGHJ2P, IGHJ3, IGHJ4, IGHJ5, IGHM, IGHMBP2, IGHVII-60-1, IGSF1, IGSF3, IGSF9, IGSF9B, IHO1, IK, IKBIP, IKBKB, IKBKG, IKZF1, IKZF2, IKZF3, IKZF4, IKZF5, IL10RA, IL11,
IL11RA, IL12A, IL12B, IL13, IL13RA1, IL15, IL15RA, IL16, IL17B, IL17D, IL17RA, IL17RB, IL17RC, IL17RE, IL17REL, IL18R1, IL1R1, IL20RA, IL21R, IL2RB, IL34, IL36R, IL40, IL5, IL5RA,
IL6R, IL6ST, ILF3, ILK, ILRUN-AS1, IMMP2L, IMMT, IMP3, IMP3P2, IMP4, IMPA1, IMPA2, IMPACT, IMPDH1, IMPG1, INA, INAFM2, INAVA, INCA1, INCENP, INF2, ING1, ING2, ING2-DT, ING5,
INGX, INHA, INHBA, INKA2, INKA2-AS1, INO80B, INO80B-WBP1, INO80E, INPP4A, INPP5A, INPP5D, INPP5F, INPP5J, INPP5K, INPPL1, INS-IGF2, INSC, INSL5, INSL6, INSM1, INSM2, INSR, INSRR, INSYN1, INSYN2A,
INTS1, INTS11, INTS12, INTS13, INTS14, INTS5, INTS6, INTS6-AS1, INTS6P1, INTS9, INVS, IP6K1, IP6K3, IPO11, IPO13, IPO4, IPO5, IPO7, IPO8, IPPK, IQANK1, IQCC, IQCH, IQCH-AS1, IQCK,
IQGAP1, IQGAP2, IQGAP3, IQSEC1, IQSEC2, IQSEC3P2, IRAG1, IRAK1, IRAK3, IRAK4, IREB2, IRF1, IRF3, IRF4, IRF5, IRF6, IRF7, IRF8, IRF9, IRGM, IRGQ, IRS1, IRS2, IRS4, IRX1,
IRX2, IRX3, IRX4, IRX4-DT, IRX5, IRX6, ISCA2, ISG15, ISG20, ISG20L2, ISL1, ISL1-DT, ISLR, ISLR2, ISLR2-AS1, ISM1, ISM2, ISOC2, IST1, ISYNA1, ISYNA1P1, ITFG2-AS1, ITGA11, ITGA2, ITGA2B,
ITGA3, ITGA4, ITGA5, ITGA7, ITGA9-AS1, ITGAE, ITGAM, ITGAV, ITGAX, ITGB1, ITGB1-DT, ITGB1BP1, ITGB2, ITGB2-AS1, ITGB3, ITGB3BP, ITGB4, ITGB7, ITGB8, ITGBL1, ITIH4, ITIH5, ITM2C, ITPK1, ITPKB,
ITPR1, ITPR1-DT, ITPR2, ITPRID1, ITPRID2, ITPRIP, ITPRIPL1, ITSN2, IVD, IZUMO1, IZUMO2, IZUMO4, JADE1, JADE2, JAG1, JAG2, JAK2, JAK3, JAKMIP3, JARID2, JDP2, JHY, JKAMP, JMJD4, JMJD6,
JMJD7, JMJD7-PLA2G4B, JMJD8, JOSD2, JPH1, JPH2, JPH3, JPT2, JPX, JRK, JSRP1, JTB, JTB-DT, JUN, JUNB, JUP, KALRN, KANK1, KANK3, KANK4, KANSL1, KANSL1-AS1, KANSL2, KANTR, KARS1,
KARS1P2, KASH5, KAT14, KAT2A, KAT6B, KAT7, KAT8, KATNAL1, KATNB1, KATNIP, KAZALD1, KAZALD1-DT, KAZN, KBTBD11-OT1, KBTBD12, KBTBD13, KBTBD2, KBTBD3, KBTBD4, KBTBD8, KCMF1, KCNA1, KCNA2, KCNA3, KCNA5,
KCNAB1, KCNAB2, KCNAB3, KCNB1, KCNC1, KCNC2, KCNC3, KCNC4, KCND1, KCND2, KCND3, KCNE3, KCNE5, KCNG1, KCNG2, KCNG3, KCNH3, KCNH4, KCNH5, KCNH6, KCNIP1, KCNIP2, KCNIP3, KCNIP4, KCNJ10,
KCNJ11, KCNJ14, KCNJ2, KCNJ3, KCNJ5, KCNJ6, KCNK1, KCNK10, KCNK12, KCNK13, KCNK15, KCNK16, KCNK17, KCNK2, KCNK4, KCNK4-CATSPERZ, KCNK5, KCNK6, KCNK7, KCNMB4, KCNN1, KCNN2, KCNN3, KCNN4, KCNQ1,
KCNQ1OT1, KCNQ2, KCNQ3, KCNQ4, KCNQ5, KCNS1, KCNS3, KCNT1, KCNT2, KCP, KCTD1, KCTD10, KCTD11, KCTD13, KCTD14, KCTD15, KCTD16, KCTD17, KCTD2, KCTD21, KCTD3, KCTD7, KCTD8, KCTD9, KDELR1,
KDF1, KDM2B, KDM4A, KDM4B, KDM4C, KDM4D, KDM5A, KDM5B, KDM5C, KDM6A, KDM6B, KDM7A, KDR, KDSR, KDSR-DT, KEAP1, KF456478.1, KGD4, KHDC1, KHDC3L, KHDRBS1, KHDRBS2, KHK, KHNYN, KHSRP,
KIAA0040, KIAA0319, KIAA0319L, KIAA0513, KIAA0586, KIAA0753, KIAA0825, KIAA0930, KIAA1191, KIAA1191P2, KIAA1210, KIAA1217, KIAA1328, KIAA1549, KIAA1586, KIAA1614, KIAA1671, KIAA1755, KIAA1958, KICS2, KIF11, KIF13A, KIF14, KIF16B, KIF17,
KIF18B, KIF19, KIF1A, KIF1C, KIF22, KIF23, KIF23-AS1, KIF25, KIF26A, KIF2A, KIF3A, KIF3C, KIF4A, KIF4B, KIF9, KIFBP, KIFC1, KIFC2, KIFC3, KIN, KIR2DP1, KIRREL2, KIRREL3, KISS1R, KIT,
KITLG, KLC1, KLC2, KLC3, KLC4, KLF11, KLF13, KLF16, KLF17, KLF2P2, KLF3, KLF4, KLF6, KLHDC1, KLHDC2, KLHDC4, KLHDC7A, KLHDC7B, KLHDC7B-DT, KLHDC8A, KLHDC9, KLHL12, KLHL13, KLHL17, KLHL18,
KLHL20, KLHL21, KLHL24, KLHL27, KLHL29, KLHL31, KLHL34, KLHL35, KLHL36, KLHL7, KLK10, KLK11, KLK15, KLK2, KLK6, KLK7, KLK8, KLLN, KLRD1, KLRG2, KMT2B, KMT2C, KMT2D, KMT5A, KMT5AP3,
KMT5B, KMT5C, KNCN, KNOP1, KNSTRN, KNTC1, KPNA2, KPNA5, KPNB1, KPNB1-DT, KPTN, KRABD1, KRABD2, KRABD3, KRABD4, KRCC1, KREMEN2, KRT16P4, KRT17, KRT17P3, KRT18, KRT18P11, KRT18P14, KRT18P16, KRT18P17,
KRT18P18, KRT18P20, KRT18P23, KRT18P24, KRT18P25, KRT18P31, KRT18P32, KRT18P5, KRT18P53, KRT18P55, KRT18P56, KRT18P58, KRT18P65, KRT18P68, KRT23, KRT31, KRT33A, KRT33B, KRT5, KRT6A, KRT7, KRT72, KRT73-AS1, KRT76, KRT78,
KRT8, KRT86, KRT87P, KRT89P, KRT8P3, KRT8P33, KRT8P36, KRT8P8, KRT9, KRTAP10-10, KRTAP10-12, KRTAP10-2, KRTAP10-6, KRTAP10-9, KRTAP12-3, KRTAP12-4, KRTAP17-1, KRTAP5-1, KRTAP5-10, KRTAP5-11, KRTAP5-2, KRTAP5-5, KRTAP5-7, KRTAP5-AS1, KRTAP9-1,
KRTCAP2, KRTCAP3, KRTDAP, KSR1, KSR2, KTN1-AS1, KY, L1CAM, L2HGDH, L3HYPDH, L3MBTL1, L3MBTL3, L3MBTL4, LACC1, LACTB, LACTB2, LACTB2-AS1, LAD1, LAG3, LAGE3, LAIR1, LAMA1, LAMA2, LAMA3, LAMA5,
LAMB1, LAMB2, LAMB3, LAMC1, LAMC2, LAMC3, LAMP1, LAMP2, LAMP3, LAMP5-AS1, LAMTOR2, LAMTOR5-AS1, LANCL2, LANCL3, LARGE1, LARGE1-AS1, LARGE2, LARP1, LARP1BP1, LARP4, LARP6, LAS1L, LASP1, LAT, LAT2,
LATS1, LATS2, LAYN, LBH, LBHD1, LBX1, LBX1-AS1, LBX2, LCAT, LCE3A, LCK, LCLAT1, LCMT1, LCMT1-AS1, LCN10, LCN12, LCN15, LCN2, LCN6, LCN8, LCN9, LCNL1, LDAF1, LDAH, LDB1,
LDHA, LDHAL6A, LDHAL6B, LDHB, LDHC, LDHD, LDLR, LDLRAD4, LDLRAP1, LDOC1, LEF1-AS1, LEFTY1, LEFTY2, LEKR1, LEMD1, LEMD1-DT, LENG8, LENG8-AS1, LENG9, LEP, LEPR, LETM1, LETM2, LFNG, LGALS1,
LGALS3, LGALS3BP, LGALS4, LGALS8, LGI4, LGMN, LGR5, LGR6, LHCGR, LHFPL1, LHFPL2, LHFPL3, LHFPL4, LHFPL5, LHFPL7, LHPP, LHX1, LHX1-DT, LHX2, LHX2-AS1, LHX3, LHX4, LHX5, LHX6, LHX9,
LIF, LIF-AS2, LIFR, LIFR-AS1, LIG1, LILRA4, LILRB1, LILRB3, LIMD1, LIMD2, LIME1, LIMK1, LIMK2, LIMS1, LIMS2, LIN28A, LIN28B, LIN28B-AS1, LIN37, LIN52, LIN7B, LIN9, LINC-PINT, LINC00028, LINC00165,
LINC00200, LINC00229, LINC00237, LINC00240, LINC00261, LINC00294, LINC00301, LINC00304, LINC00334, LINC00336, LINC00351, LINC00354, LINC00454, LINC00466, LINC00471, LINC00472, LINC00473, LINC00479, LINC00484, LINC00487, LINC00491, LINC00506, LINC00554, LINC00567, LINC00574,
LINC00602, LINC00606, LINC00612, LINC00620, LINC00629, LINC00639, LINC00658, LINC00662, LINC00664, LINC00665, LINC00667, LINC00668, LINC00682, LINC00689, LINC00847, LINC00857, LINC00879, LINC00881, LINC00885, LINC00886, LINC00896, LINC00898, LINC00904, LINC00910, LINC00933,
LINC00937, LINC00940, LINC00941, LINC00942, LINC00943, LINC00945, LINC00954, LINC01016, LINC01044, LINC01056, LINC01089, LINC01090, LINC01097, LINC01116, LINC01132, LINC01134, LINC01140, LINC01143, LINC01145, LINC01148, LINC01159, LINC01168, LINC01191, LINC01194, LINC01198,
LINC01201, LINC01205, LINC01210, LINC01229, LINC01231, LINC01233, LINC01252, LINC01254, LINC01257, LINC01260, LINC01264, LINC01266, LINC01270, LINC01271, LINC01273, LINC01280, LINC01285, LINC01300, LINC01336, LINC01342, LINC01347, LINC01356, LINC01359, LINC01363, LINC01364,
LINC01391, LINC01395, LINC01409, LINC01410, LINC01419, LINC01448, LINC01451, LINC01460, LINC01465, LINC01467, LINC01482, LINC01502, LINC01503, LINC01511, LINC01531, LINC01535, LINC01547, LINC01550, LINC01551, LINC01554, LINC01574, LINC01582, LINC01586, LINC01600, LINC01606,
LINC01607, LINC01611, LINC01637, LINC01639, LINC01647, LINC01664, LINC01665, LINC01679, LINC01686, LINC01692, LINC01694, LINC01703, LINC01738, LINC01750, LINC01757, LINC01770, LINC01775, LINC01780, LINC01783, LINC01809, LINC01815, LINC01816, LINC01818, LINC01819, LINC01824,
LINC01833, LINC01844, LINC01872, LINC01902, LINC01903, LINC01925, LINC01946, LINC01947, LINC01956, LINC01970, LINC01973, LINC01978, LINC01979, LINC01993, LINC02011, LINC02018, LINC02028, LINC02043, LINC02055, LINC02064, LINC02069, LINC02074, LINC02078, LINC02120, LINC02125,
LINC02130, LINC02140, LINC02145, LINC02148, LINC02166, LINC02175, LINC02179, LINC02193, LINC02199, LINC02202, LINC02204, LINC02226, LINC02236, LINC02280, LINC02282, LINC02307, LINC02323, LINC02351, LINC02352, LINC02356, LINC02361, LINC02377, LINC02418, LINC02432, LINC02506,
LINC02572, LINC02583, LINC02590, LINC02593, LINC02609, LINC02610, LINC02614, LINC02633, LINC02674, LINC02688, LINC02693, LINC02709, LINC02722, LINC02724, LINC02731, LINC02739, LINC02746, LINC02747, LINC02766, LINC02777, LINC02798, LINC02818, LINC02846, LINC02870, LINC02872,
LINC02875, LINC02882, LINC02891, LINC02897, LINC02899, LINC02907, LINC02931, LINC02936, LINC02963, LINC02965, LINC02980, LINC02981, LINC02983, LINC02987, LINC03008, LINC03009, LINC03014, LINC03015, LINC03021, LINC03025, LINC03052, LINC03053, LINC03057, LINC03100, LINC03126,
LINC03143, LINC03146, LINC03234, LINC03235, LINGO1, LINGO1-AS1, LINS1, LIPA, LIPC, LIPE, LIPG, LIPT1, LITAF, LITATS1, LKAAEAR1, LLGL1, LLGL2, LMAN2, LMBR1L, LMBRD2, LMCD1, LMF1, LMF1-AS1, LMF2, LMNA,
LMNB2, LMNTD2, LMNTD2-AS1, LMO1, LMO4, LMO7, LMO7-AS1, LMTK1, LMTK2, LMTK3, LMX1A, LMX1B-DT, LNC-LBCS, LNCATV, LNCOC1, LNCTAM34A, LNPEP, LNPK, LOC100128093, LOC100128610, LOC100128833, LOC100128993, LOC100129215, LOC100129422, LOC100129434,
LOC100129616, LOC100130548, LOC100130587, LOC100132659, LOC100133225, LOC100287243, LOC100287808, LOC100288073, LOC100288097, LOC100288123, LOC100288172, LOC100288637, LOC100289206, LOC100289230, LOC100418888, LOC100419642, LOC100419928, LOC100420423, LOC100420531, LOC100420658, LOC100420683, LOC100421093, LOC100421257, LOC100421658, LOC100422300,
LOC100422398, LOC100422399, LOC100422497, LOC100422513, LOC100422548, LOC100505942, LOC100506235, LOC100506271, LOC100506911, LOC100533653, LOC100533679, LOC100533852, LOC100996437, LOC100996660, LOC100996696, LOC101926907, LOC101927495, LOC101927605, LOC101927609, LOC101927687, LOC101927702, LOC101927769, LOC101927793, LOC101928087, LOC101928188,
LOC101928295, LOC101928335, LOC101928499, LOC101928782, LOC101928796, LOC101928965, LOC101929073, LOC101929538, LOC101929566, LOC101929609, LOC101929657, LOC101929998, LOC101930276, LOC102546299, LOC102723324, LOC102723335, LOC102723566, LOC102723971, LOC102724135, LOC102724159, LOC102724178, LOC102724511, LOC105369147, LOC105369167, LOC105369329,
LOC105369885, LOC105370103, LOC105370455, LOC105370645, LOC105370670, LOC105370792, LOC105370802, LOC105370921, LOC105370941, LOC105370947, LOC105370969, LOC105371022, LOC105371062, LOC105371083, LOC105371200, LOC105371240, LOC105371430, LOC105371559, LOC105371762, LOC105371824, LOC105371899, LOC105371993, LOC105372068, LOC105372165, LOC105372253,
LOC105372430, LOC105372435, LOC105372441, LOC105372480, LOC105372710, LOC105372725, LOC105372969, LOC105373346, LOC105373352, LOC105373373, LOC105374088, LOC105374328, LOC105374629, LOC105374655, LOC105374796, LOC105374971, LOC105375303, LOC105375610, LOC105375614, LOC105375781, LOC105376805, LOC105376944, LOC105377203, LOC105377205, LOC105377603,
LOC105377730, LOC105378933, LOC107984010, LOC107984399, LOC107984827, LOC107984851, LOC107984918, LOC107984948, LOC107985020, LOC107985101, LOC107985532, LOC107985535, LOC107986277, LOC107986400, LOC110467521, LOC110467522, LOC110467523, LOC112268270, LOC112268411, LOC122526780, LOC124900275, LOC124900298, LOC124900370, LOC124900372, LOC124900375,
LOC124900452, LOC124900457, LOC124900529, LOC124900637, LOC124900916, LOC124901355, LOC124901409, LOC124901521, LOC124901619, LOC124902727, LOC124902940, LOC124903398, LOC124903523, LOC124903567, LOC124903574, LOC124903629, LOC124903667, LOC124904039, LOC124904048, LOC124904072, LOC124904411, LOC124904522, LOC124904535, LOC124904544, LOC124904640,
LOC124904695, LOC124904701, LOC124904767, LOC124904806, LOC124904917, LOC124905068, LOC124905069, LOC124905092, LOC124905119, LOC124905134, LOC124905176, LOC124905258, LOC124905349, LOC124906209, LOC124906712, LOC124907880, LOC124907890, LOC124909376, LOC284798, LOC285804, LOC286177, LOC317727, LOC347097, LOC388282, LOC389199,
LOC390251, LOC390282, LOC392145, LOC392787, LOC400026, LOC400622, LOC400627, LOC400748, LOC401913, LOC441179, LOC442427, LOC442497, LOC643381, LOC645967, LOC728660, LOC729654, LOC730668, LOC732229, LOC780529, LOH12CR2, LONP1, LONP2, LONRF1, LONRF2P1, LONRF3,
LOX, LOXHD1, LOXL1, LOXL1-AS1, LOXL2, LOXL3, LPAR1, LPAR2, LPAR3, LPAR5, LPCAT1, LPCAT3, LPCAT4, LPIN1, LPIN3, LRAT, LRATD1, LRATD2, LRCH4, LRCOL1, LRFN1, LRFN3, LRFN5, LRIG1, LRIG2-DT,
LRIG3, LRIG3-DT, LRIT1, LRP1, LRP10, LRP2, LRP2BP, LRP3, LRP5, LRP5L, LRP8, LRPAP1, LRR1, LRRC1, LRRC1-DT, LRRC14, LRRC14B, LRRC20, LRRC23, LRRC24, LRRC25, LRRC26, LRRC27, LRRC28, LRRC3-DT,
LRRC32, LRRC34, LRRC37A11P, LRRC37A17P, LRRC37A3, LRRC37A5P, LRRC37A7P, LRRC37B, LRRC38, LRRC3B, LRRC4, LRRC40, LRRC41, LRRC42, LRRC43, LRRC45, LRRC49, LRRC4B, LRRC4C, LRRC52-AS1, LRRC56, LRRC57, LRRC59, LRRC61, LRRC7,
LRRC71, LRRC72, LRRC73, LRRC74B, LRRC75A, LRRC75B, LRRC78P, LRRC8B, LRRC8C, LRRC8C-DT, LRRC8D, LRRC8E, LRRC9, LRRCC1, LRRD1, LRRFIP1, LRRK1, LRRN1, LRRTM1, LRSAM1, LRTM2, LRWD1, LSM1, LSM10, LSM14A,
LSM14B, LSM2, LSM5, LSM7, LSP1, LSP1P1, LSR, LSS, LTA, LTB4R, LTBP1, LTBP2, LTBP3, LTBP4, LTBR, LTF, LTO1, LTV1, LUC7L2, LUC7L3, LURAP1, LY6E, LY6G5C, LY6L, LY6S-AS1,
LYAR, LYL1, LYN, LYNX1, LYPD1, LYPD2, LYPD3, LYPD4, LYPD5, LYPD6, LYPLA2, LYPLAL1, LYPLAL1-DT, LYRM1, LYRM2, LYRM4, LYRM9, LYSET, LYSMD4, LYST, LZIC, LZTFL1, LZTR1, LZTS2, LZTS3,
M1AP, MAB21L4, MACF1, MACIR, MACROD1, MACROH2A1, MAD1L1, MAD2L2, MADCAM1, MAEA, MAEL, MAF, MAFF, MAFG, MAFG-AS1, MAFK, MAFTRR, MAG, MAGEA12, MAGEA8, MAGEB1, MAGEB10, MAGED1, MAGED2, MAGEH1,
MAGI1, MAGI2, MAGI2-AS3, MAGI3, MAGIX, MAHAC, MAIP1, MAJIN, MAK, MAK16, MAL, MAL2, MALAT1, MALL, MALRD1, MALSU1, MALT1, MAMDC4, MAML3, MAMLD1, MAMSTR, MAN1A1, MAN1A2, MAN1B1, MAN1B1-DT,
MAN1C1, MAN2A2, MAN2B1, MAN2B2, MAN2C1, MANBA, MANBAL, MANEAL, MANSC1, MAOA, MAOB, MAP1A, MAP1B, MAP1LC3A, MAP1LC3B, MAP1S, MAP2, MAP2K1, MAP2K2, MAP2K3, MAP2K4, MAP2K4P1, MAP2K5, MAP2K5-DT, MAP2K6,
MAP2K7, MAP3K1, MAP3K10, MAP3K11, MAP3K12, MAP3K15, MAP3K20-AS1, MAP3K3, MAP3K4, MAP3K5, MAP3K6, MAP3K7CL, MAP3K8, MAP3K9, MAP3K9-DT, MAP4, MAP4K1, MAP4K1-AS1, MAP4K3-DT, MAP4K4, MAP4K5, MAP6, MAP6D1, MAP7, MAP7-AS1,
MAP7D1, MAP7D2, MAPDA, MAPK1, MAPK10, MAPK11, MAPK12, MAPK13, MAPK14, MAPK15, MAPK1IP1L, MAPK4, MAPK6, MAPK6-DT, MAPK7, MAPK8, MAPK8IP3, MAPKAPK3, MAPKBP1, MAPRE2, MAPT-IT1, MARCHF1, MARCHF10, MARCHF11, MARCHF2,
MARCHF3, MARCHF4, MARCHF5, MARCHF6, MARCHF6-DT, MARCHF8, MARCHF9, MARCKSL1, MARK1, MARK2, MARK3, MARK4, MARS1, MARVELD1, MASP2, MAST1, MAST3, MAST4, MAT2A, MAT2B, MATCAP1, MATCAP2, MATK, MATN1, MATN3,
MATN4, MATR3, MAU2, MAVS, MAX, MAZ, MBD1, MBD3, MBD4, MBD6, MBL1P, MBLAC2, MBNL1, MBNL3, MBOAT1, MBOAT2, MBOAT7, MBP, MBTD1, MBTPS1, MBTPS2, MC1R, MCAM, MCAT, MCCC1,
MCCC2, MCF2, MCF2L, MCF2L2, MCFD2, MCHR1, MCL1, MCM2, MCM3AP, MCM3AP-AS1, MCM4, MCM5, MCM7, MCM9, MCMBP, MCOLN1, MCOLN2, MCOLN3, MCPH1, MCRIP1, MCRIP2, MCTP1, MCTP2, MCTS2, MCU,
MCUB, MDFI, MDFIC, MDGA1, MDGA2, MDK, MDM2, MDM4, MDN1, ME1, ME2, ME3, MEAK7, MECP2, MECR, MED12, MED12L, MED13, MED14, MED15, MED16, MED17, MED19, MED20, MED22,
MED24, MED25, MED26, MED29, MED30, MED31, MED9, MEDAG, MEF2A, MEF2C, MEF2C-AS1, MEF2D, MEG3, MEGF10, MEGF11, MEGF6, MEGF8, MEGF9, MEI1, MEIG1, MEIKIN, MEIS1, MEIS2, MEIS3, MEIS3P2,
MELTF, MELTF-AS1, MEMO1, MEMO1P4, MEOX2, MEPCE, MERTK, MESD, MESP1, MESP2, MEST, MESTIT1, MET, METAP1D, Metazoa_SRP, METRN, METRNL, METTL1, METTL16, METTL21A, METTL22, METTL23, METTL24, METTL25B, METTL26,
METTL5, METTL6, METTL8, MEX3A, MEX3B, MEX3C, MFAP2, MFAP3, MFF, MFF-DT, MFGE8, MFN1, MFN2, MFNG, MFSD11, MFSD12, MFSD2A, MFSD2B, MFSD8, MGA, MGAT1, MGAT3, MGAT4B, MGAT4C, MGAT4D,
MGAT5B, MGC16275, MGLL, MGME1, MGMT, MGRN1, MGST1, MIA, MIA2, MIA2-AS1, MIAT, MIB2, MICA, MICAL1, MICAL2, MICAL3, MICALL1, MICALL2, MICOS10-DT, MICOS13, MICU2, MICU3, MID1, MID1IP1, MID2

Factor: OGG1 (8-oxoguanine DNA glycosylase)
